increased erythrocyte sedimentation rate
Mus musculus, Mouse Genome Informatics, Mammalian Phenotype annotations of single-gene genotypes

an increase in the rate at which red blood cells descend under the influence of gravity in a vertical column of anticoagulated whole blood over a period of one hour; an elevated rate may indicate inflammation or may be caused by any condition that elevates fibrinogen

Identifier: MP:0031063
Synonyms: elevated blood sedimentation rate; elevated ESR; high ESR; increased blood sedimentation rate; increased ESR
Parent terms: is a abnormal erythrocyte sedimentation rate

Genes whose perturbation gives this phenotype (2):
- Nr1h3 (nuclear receptor subfamily 1, group H, member 3): Nr1h3<tm1Djm>/Nr1h3<tm1Djm> PMID:19325005
- Cd24a (CD24a antigen): Cd24a<tm1Pjln>/Cd24a<tm1Pjln> PMID:9028339
